Set: PMC9287735-mmc7.xlsx-PharmMapper-NR1D2 NR1D2
Species: Homo sapiens
Database: Enrichr library Rummagene transcription factors
Study: PMC9287735
Set type: gene sets mined from supplementary tables of open-access papers
Resource: https://rummagene.com/

Genes (252):
MATK, TRIO, ITPK1, MECR, HSD17B4, CERT1, RAB26, NR3C2, IDE, RBKS, ZHX3, STARD5, MAGEA6, THBS1, ADH7, PHGDH, HDAC7, MSN, NME3, ZC3H4, IGF1R, HSP90AB3P, NT5C3A, IL10RA, SENP7,
GC, KDR, HSCB, GRHPR, PIP4K2C, HBD, SULT1A2, AR, TIMM9, AKR7L, NOS2, AKR7A2, B3GAT2, HLA-DRB4, NHERF4, TOP1, NMRK1, DAPK2, PAPSS2, ERBB4, RUVBL1, DLAT, RHCG, HDX, ANXA3,
PPP1CB, VAV2, FCGR2A, PAPSS1, GLRB, SULT1A3, TLE1, MARK3, ITPKC, GRK2, PNMT, EIF4A1, SACS, RRM1, PTPN14, ITSN1, OXSM, RNF25, ACVR2B, CAMK2D, SULT1A4, FABP4, BCL9, GGPS1, NUP153,
HBB, IFNG, PDK3, GTF2F2, CSTF2, MAGEA9, REPS2, MAGI2, EIF4EBP1, CDC14B, R3HDM2, MAGEA3, ADH1B, HAT1, CITED2, AMY1C, ANXA8L1, AKR7A3, CD3E, RAD23B, FLNB, ZCWPW1, ANXA6, NSUN5P2, NCBP1,
FIGNL1, CSF2RB, BPI, SRSF1, CDC14C, GART, ITGB3, CYP7A1, CIAO1, HTRA2, G6PD, TLR1, MSH2, ACAT2, ALK, RBM41, NOTCH1, CA8, PAH, HPD, ANG, NBEA, EPHA3, HDAC8, SMG7,
IFNGR1, EPN1, SMURF2, HSP90AB1, FHIT, MTRR, PMVK, PTK2B, ST18, ZNF462, TXNDC12, BCR, CANT1, KIF11, POLR2D, CSNK1G1, ADH1A, SAMHD1, AKR1C4, MAGEA11, PHF24, ARHGAP5, CRYM, TASP1, HLA-DRB3,
MEMO1, AKR1C3, MAGEA10, DGKA, CRABP2, TAF4, ITPA, GSTT2, AASDHPPT, NSUN5, AKR1C2, PDK2, PEPD, RXRG, WARS1, MAGEA9B, EXOSC9, RGS6, PRKCQ, DPP4, AOC3, AMY2A, MDH1, ACBD7, CCNA2,
PANK1, MYSM1, SERPING1, MMP1, PA2G4, STRBP, MAGEA8, ESR1, TLR4, ATP7B, TRIM21, ANXA8, PRDX6, AMY2B, SEC24C, FABP7, USP19, MAGEA4, BMP7, AMY1A, AKR1C1, CSDE1, HIBCH, MTAP, AMY1B,
NCOA3, BLVRB, CEL, CDK2, SULT1A1, COBLL1, ZEB2, RPA3, HLA-DRB1, RND1, DNMT1, MAP3K3, CLPP, RBP7, KYNU, THPO, MERTK, GAD2, HLA-DRB5, RAC1, PARN, MAPKAPK2, PASK, ADSL, SNX22,
ACACB, MMP2, TTR, PYGL, THAP2, STK4, PTPRF, GSTT2B, ADH1C, KIRREL3, OGT, RAN, C8A, ASAP1, SOX17, ACADVL, CSNK1G2, UAP1, CLK1, HMGCS1, CDK5R1, SH2B2, B2M, TAF13, GALM,
HCK, RADIL
